# PSKH2 (protein serine kinase H2)

Organism: Homo sapiens
Source: KEA3, HIPPIE library
Content: binding partners from HIPPIE

Interacting proteins (9):
CDC37 FKBP5 HSP90AA1 HSP90AB1 PSMD2 RABGGTB UNC119 UNC119B YTHDF1
